Relations of Homo sapiens APP in MSigDB transcription factor motif sets, through Pathway Commons

APP has its expression controlled by EGR1; EGR4; ESRRA; FOXO4; HNF1A; JUN; LEF1; NR1H4; PITX2; REPIN1; RXRA; SF1; SREBF1; TCF3; ZEB1.